Organism: Schizosaccharomyces pombe
Source: Gene Ontology annotations
Aspect: cellular component
Evidence codes: IDA direct assay

Genes annotated directly (15):
- mit1 (SHREC complex ATP-dependent chromatin remodeller Mit1): is active in, IDA PMID:22144463
- erh1 (protein erh1): is active in, IDA (coincident with mcp7) PMID:26942678; IDA (coincident with ssm4) PMID:26942678; IDA (coincident with num1) PMID:26942678; IDA (coincident with cdk9) PMID:26942678
- rad21 (mitotic cohesin complex non-SMC subunit Rad21): is active in, IDA (existence overlaps meiotic cell cycle phase) PMID:22144463
- rrp6 (exosome 3'-5' exoribonuclease subunit Rrp6): is active in, IDA PMID:22144463
- mmi1 (YTH family RNA-binding protein Mmi1): is active in, IDA PMID:26942678
- raf2 (CLRC ubiquitin ligase complex subunit Raf2): is active in, IDA PMID:22144463
- epe1 (Jmjc domain-containing protein Epe1): is active in, IDA (coincident with mcp7) PMID:16762840; IDA (coincident with ssm4) PMID:16762840; IDA (coincident with spo20) PMID:16762840; IDA (coincident with SPOM_SPBC24C6.09C) PMID:16762840; 4 more
- mis4 (adherin Mis4): is active in, IDA PMID:22144463
- red1 (protein Red1): is active in, IDA PMID:22144463; IDA PMID:24210919; IDA PMID:24713849
- ago1 (argonaute): is active in, IDA PMID:22144463
- iss1 (fip1-like pre-mRNA polyadenylation factor): is active in, IDA (coincident with SO:0002127) PMID:31269446; IDA (coincident with SO:0002213) PMID:31269446
- clr3 (class 2 histone deacetylase Clr3): is active in, IDA PMID:22144463
- mtl1 (exosome RNA helicase subunit Mtl1): is active in, IDA PMID:24210919; IDA PMID:24713849
- chp1: is active in, IDA PMID:22144463
- swi6: is active in, IDA PMID:22144463

GO term: heterochromatin island
A region of facultative heterochromatin formed dynamically at specific loci in response to environmental signals, independently of RNAi.
Identifier: GO:1990342
Parent terms: is a heterochromatin
